SRGAP2 (Homo sapiens): relations recorded in MSigDB transcription factor motif sets

SRGAP2 has its expression controlled by BPTF; HNF1A; JUN; LEF1; MEIS1; MYB; NF1; PITX2; PTF1A; TCF3; YY1.